SPAG5 (Homo sapiens): relations recorded in MSigDB transcription factor motif sets

SPAG5 has its expression controlled by MSX1; POU1F1; VSX1.